GO term: AP-3 adaptor complex binding
Species: Mus musculus
Database: Gene Ontology annotations
Description: Binding to an AP-3 adaptor complex. The AP-3 adaptor complex is a heterotetrameric AP-type membrane coat adaptor complex that consists of beta3, delta, mu3 and sigma3 subunits and is found associated with endosomal membranes. In at least humans, the AP-3 complex can be heterogeneric due to the existence of multiple subunit isoforms encoded by different genes (beta3A and beta3B, mu3A and mu3B, and sigma3A and sigma3B).
Identifier: GO:0035651
Parent terms: is a protein-containing complex binding
Aspect: molecular function
Evidence codes: IDA direct assay; IEA electronic annotation; ISO sequence orthology; ISS sequence or structural similarity

Genes annotated directly (27):
- Aanat (arylalkylamine N-acetyltransferase): enables, IDA PMID:19010779
- Pi4k2a (phosphatidylinositol 4-kinase type 2 alpha): enables, IDA PMID:19010779; ISS; IEA; ISO
- Rab32 (RAB32, member RAS oncogene family): enables, ISO
- Hsp90aa1 (heat shock protein 90, alpha (cytosolic), class A member 1): enables, IDA PMID:19010779
- Rab38 (RAB38, member RAS oncogene family): enables, IEA; ISO
- Ap3d1 (adaptor-related protein complex 3, delta 1 subunit): enables, IDA PMID:19010779
- Ap3b1 (adaptor-related protein complex 3, beta 1 subunit): enables, IDA PMID:19010779; IEA
- Ap3m1 (adaptor-related protein complex 3, mu 1 subunit): enables, IDA PMID:19010779; IEA
- Hps6 (HPS6, biogenesis of lysosomal organelles complex 2 subunit 3): enables, IDA PMID:19010779
- Ap3s1 (adaptor-related protein complex 3, sigma 1 subunit): enables, IDA PMID:19010779; IEA
- Hspa8 (heat shock protein family A (Hsp70) member 8): enables, IDA PMID:19010779
- Dtnbp1 (dystrobrevin binding protein 1): enables, IDA PMID:19010779
- Septin7 (septin 7): enables, IDA PMID:19010779
- Clta (clathrin light chain A): enables, IDA PMID:19010779
- Bloc1s6 (biogenesis of lysosomal organelles complex-1, subunit 6, pallidin): enables, IDA PMID:19010779
- Bloc1s4 (biogenesis of lysosomal organelles complex-1, subunit 4, cappuccino): enables, IDA PMID:19010779
- Hsp90b1 (heat shock protein 90, beta (Grp94), member 1): enables, IDA PMID:19010779
- Sytl4 (synaptotagmin-like 4): enables, IDA PMID:19010779
- Ap3b2 (adaptor-related protein complex 3, beta 2 subunit): enables, IDA PMID:19010779; IEA
- Anxa2 (annexin A2): enables, IDA PMID:19010779
- Ap3s2 (adaptor-related protein complex 3, sigma 2 subunit): enables, IDA PMID:19010779; IEA
- Slc30a3 (solute carrier family 30 (zinc transporter), member 3): enables, IDA PMID:19010779
- Bloc1s3 (biogenesis of lysosomal organelles complex-1, subunit 3): enables, IDA PMID:19010779
- Bloc1s5 (biogenesis of lysosomal organelles complex-1, subunit 5, muted): enables, IDA PMID:19010779
- Slc6a16 (solute carrier family 6, member 16): enables, IDA PMID:19010779
- Clhc1 (clathrin heavy chain linker domain containing 1): enables, IDA PMID:19010779
- Ap3m2 (adaptor-related protein complex 3, mu 2 subunit): enables, IDA PMID:19010779; IEA
